Disease: Hematopoietic Neoplasms
Species: Homo sapiens
Database: DisGeNET, all sources
UMLS: C0376544
Class: Neoplastic Process

Score 0.3 or more (4):
- ETV6 (ETS variant transcription factor 6)
- ABCB1 (ATP binding cassette subfamily B member 1)
- HSPA5 (heat shock protein family A (Hsp70) member 5)
- PON1 (paraoxonase 1)

Score 0.1 to 0.3 (1):
ABL1

Score below 0.1, mostly text-mined (317):
RUNX1 STAT5B BCR CDKN2A JAK2 CCND1 MYC TET2 BCL2 FLT3 NUP98 H3P10 STAT3 STAT5A KIT PDGFRA AKT1 FMNL1 CDK6 KMT2A PIK3CA PIK3CB PIM1 PIK3CD PIK3CG
SOAT1 SOX11 SPN TP53 L3MBTL1 PHF6 FAS BAX BCL2A1 CDKN2B CTNNB1 ETS1 EZH2 FHIT GATA2 HLA-DPB1 AGFG2 IL2 MLH1 MYB PBX1 PCM1 PTPN11 SYK TP73
WAS WT1 LONP1 ABCG2 IKZF1 MRPL28 SUB1 TBC1D9 SETD2 NXT1 FIP1L1 ARHGAP24 MIR150 MIR203A MIR17HG RGPD2 H3P9 PARP1 AKT2 ALK ANPEP AR ARR3 AXL BCL6
BTK CALM1 CALM2 CALM3 CASP3 CASR CCND2 CD6 CD38 CD40LG CD47 CD79B CDK2 CDK4 CDKN1B CDKN2D CDKN3 CCR7 ABCC2 COL11A2 ATF2 CREBBP CRK CSF1R CSF2
CSF3 CTNNA1 CXADR CYBB DCK DDX6 DNMT3A DOCK2 DPP4 SLC26A3 ATN1 S1PR1 EGR1 EIF4E ELF4 EP300 EPHA3 EPHB2 ESR1 MECOM F9 FANCD2 FES FGF2 FGF8
FGFR1 FOXO3 FN1 FRA16D GLS GSTT1 HCLS1 HTT HIC1 HIP1 HLA-DPA1 HLA-DRB3 HMGA1 HMOX1 HNF4A HOXA@ HOXA9 HOXB4 HTC2 IRF8 IDH1 IFI27 IFNA1 IFNA13 IFNG
IGF1R IGH IL4 IL6 IL15 IRF1 IRF4 IRF5 ITGA5 JAK3 JARID2 KCNH1 KRAS LCK LEP LEPR MCL1 MDM2 MEN1 CIITA ABCC1 MTTP MYD88 NCAM1 NFKB1
NOTCH1 NPM1 NTRK1 P2RX7 PA2G4 PAX5 PCNA PLK1 PML PMP22 PPARG PRKAR1A MAPK1 MAP2K7 PSMD9 PTPN7 PTPRA RAC1 RB1 OPN1LW REL REG1A RET RNASEL RPS6KA3
S100A4 SAI1 SRSF3 SPG7 HNF1A TCF7 TRBV20OR9-2 TERT TFRC THBD VPREB1 WNT5A ZNF10 DEK MLLT10 PTP4A2 TCL1A PICALM KHSRP TNFSF10 DLEU2 PER2 MBD2 PTTG1 S1PR2
NFE2L3 TCL1B HDAC9 SETDB1 SNAP91 NR1I3 CLEC2B TRIM28 TRIM13 SPRY2 DLEU1 TNIP1 MAD2L2 CIB1 ZNRD2 SLU7 DCTN6 IL24 PIM2 CEP43 RASSF1 AKAP13 CBX3 DKK1 KDM1A
KDM6B SMCHD1 DICER1 SIRT1 PRAME POT1 HSPB8 FOXP1 BBC3 VENTX TLX3 IL21R IGK TMED7 LEF1 KLRF1 YTHDF2 ETV7 IL23A WWOX KDM3B BCL11A A4GALT WNT4 PAG1
LXN PCBP4 AVEN KLHL1 CHD8 BACH2 SAMSN1 BCL11B MARCKSL1 WLS MAP3K19 TET1 TSGA10 MRO MIXL1 MCM8 KDM2B NAF1 EGLN2 CD109 VSTM1 TICAM2 LINC01194 MIR130A MIR139
MIR142 MIR146A MIR15A MIR18A MIR19A MIR19B1 MIR20A MIR22 MIR92A1 MIR146B CRNDE CXADRP1 SYCE1L TMED7-TICAM2 ALL1 H3P13 H3P23
